GO term: cytosolic large ribosomal subunit
Species: Homo sapiens
Database: Gene Ontology annotations
Description: The large subunit of a ribosome located in the cytosol.
Identifier: GO:0022625
Parent terms: is a large ribosomal subunit; part of cytosolic ribosome
Aspect: cellular component
Evidence codes: HDA high-throughput direct assay; IBA biological aspect of ancestor; IDA direct assay; IEA electronic annotation; IPI physical interaction; ISS sequence or structural similarity; NAS non-traceable author statement; TAS traceable author statement

Genes annotated directly (52):
- RPL9 (ribosomal protein L9): part of, HDA PMID:12962325; IPI PMID:25901680; IDA PMID:32669547; IBA
- RPL15 (ribosomal protein L15): part of, HDA PMID:12962325; IPI PMID:25901680; IDA PMID:32669547; IBA; 1 more
- RPL39 (ribosomal protein L39): part of, HDA PMID:12962325; IPI PMID:25901680; IDA PMID:25957688; IDA PMID:32669547; 2 more
- RPL23A (ribosomal protein L23a): part of, HDA PMID:12962325; IPI PMID:25901680; IDA PMID:32669547; NAS PMID:9417910; 2 more
- RPL24 (ribosomal protein L24): part of, HDA PMID:12962325; IPI PMID:25901680; IDA PMID:25957688; IDA PMID:32669547; 3 more
- RPL10 (ribosomal protein L10): part of, HDA PMID:12962325; IPI PMID:25901680; IDA PMID:26290468; IDA PMID:9443083; 1 more
- RPL37A (ribosomal protein L37a): part of, HDA PMID:12962325; IPI PMID:25901680; IDA PMID:32669547; IBA
- RPL22 (ribosomal protein L22): part of, HDA PMID:12962325; IDA PMID:32669547; TAS PMID:8135813; IEA
- RPLP0 (ribosomal protein lateral stalk subunit P0): part of, HDA PMID:12962325; IPI PMID:25901680; IDA PMID:3323886; IBA
- RPL38 (ribosomal protein L38): part of, HDA PMID:12962325; IPI PMID:25901680; IDA PMID:25957688; IDA PMID:32669547; 3 more
- RPL31 (ribosomal protein L31): part of, HDA PMID:12962325; IPI PMID:25901680; IDA PMID:25957688; TAS PMID:2780320; 3 more
- RPL18A (ribosomal protein L18a): part of, HDA PMID:12962325; IPI PMID:25901680; IDA PMID:25957688; IDA PMID:32669547; 3 more
- RPL7 (ribosomal protein L7): part of, HDA PMID:12962325; IPI PMID:25901680; IDA PMID:32669547; TAS PMID:8360149; 1 more
- RPL3 (ribosomal protein L3): part of, HDA PMID:12962325; IPI PMID:25901680; TAS PMID:2891103; IDA PMID:32669547; 2 more
- TIFAB (TIFA inhibitor): part of, IEA
- RPL34 (ribosomal protein L34): part of, HDA PMID:12962325; IPI PMID:25901680; IDA PMID:32669547; TAS PMID:7490091; 2 more
- RPL10A (ribosomal protein L10a): part of, HDA PMID:12962325; IPI PMID:25901680; IDA PMID:25957688; IDA PMID:32669547; 2 more
- RPL35A (ribosomal protein L35a): part of, HDA PMID:12962325; IPI PMID:25901680; IDA PMID:32669547; IBA; 1 more
- RPL13 (ribosomal protein L13): part of, HDA PMID:12962325; IPI PMID:25901680; IDA PMID:32669547; IBA; 1 more
- RPL6 (ribosomal protein L6): part of, HDA PMID:12962325; IPI PMID:25901680; IDA PMID:25957688; IDA PMID:32669547; 3 more
- RPL29 (ribosomal protein L29): part of, HDA PMID:12962325; IPI PMID:25901680; IDA PMID:32669547; TAS PMID:8597591; 1 more
- RPL35 (ribosomal protein L35): part of, HDA PMID:12962325; IPI PMID:25901680; TAS PMID:2891103; IDA PMID:32669547; 2 more
- RPL18 (ribosomal protein L18): part of, HDA PMID:12962325; IPI PMID:25901680; IDA PMID:25957688; IDA PMID:32669547; 3 more
- RPL27A (ribosomal protein L27a): part of, HDA PMID:12962325; IPI PMID:25901680; IDA PMID:32669547; TAS PMID:7772601; 1 more
- RPL36 (ribosomal protein L36): part of, HDA PMID:12962325; IPI PMID:25901680; IDA PMID:25957688; IDA PMID:32669547; 1 more
- RPL19 (ribosomal protein L19): part of, HDA PMID:12962325; TAS PMID:1577483; IPI PMID:25901680; IDA PMID:25957688; 3 more
- RPL10L (ribosomal protein L10 like): part of, NAS PMID:12490704; IDA PMID:25901680; IPI PMID:25901680; IDA PMID:32669547; 1 more
- RPL41 (ribosomal protein L41): part of, HDA PMID:12962325; TAS PMID:1326959; IPI PMID:25901680; IDA PMID:25957688
- RPL14 (ribosomal protein L14): part of, HDA PMID:12962325; IPI PMID:25901680; IDA PMID:32669547; TAS PMID:9480843; 2 more
- RPLP2 (ribosomal protein lateral stalk subunit P2): part of, HDA PMID:12962325; IPI PMID:25901680; IDA PMID:3323886; IEA
- RPL11 (ribosomal protein L11): part of, HDA PMID:12962325; IPI PMID:25901680; IDA PMID:25957688; IDA PMID:32669547; 3 more
- RPL5 (ribosomal protein L5): part of, HDA PMID:12962325; IPI PMID:25901680; IDA PMID:32669547; TAS PMID:7772601; 1 more
- RPL28 (ribosomal protein L28): part of, HDA PMID:12962325; IPI PMID:25901680; IDA PMID:32669547; TAS PMID:7772601; 2 more
- ZCCHC17 (zinc finger CCHC-type containing 17): part of, IEA
- RPLP1 (ribosomal protein lateral stalk subunit P1): part of, HDA PMID:12962325; IPI PMID:25901680; IDA PMID:3323886; IBA; 1 more
- RPL27 (ribosomal protein L27): part of, HDA PMID:12962325; IPI PMID:25901680; IDA PMID:32669547; IBA; 1 more
- RPL39L (ribosomal protein L39 like): part of, NAS PMID:12490704; IPI PMID:25901680; ISS; IBA
- RPL3L (ribosomal protein L3 like): part of, HDA PMID:12962325; IBA; IEA
- RPL17 (ribosomal protein L17): part of, HDA PMID:12962325; IPI PMID:25901680; IDA PMID:32669547; IBA
- RPL4 (ribosomal protein L4): part of, HDA PMID:12962325; IPI PMID:25901680; IDA PMID:32669547; TAS PMID:8268230; 2 more
- RPL32 (ribosomal protein L32): part of, HDA PMID:12962325; IPI PMID:25901680; IDA PMID:25957688; IDA PMID:32669547; 2 more
- RPL37 (ribosomal protein L37): part of, HDA PMID:12962325; IPI PMID:25901680; IDA PMID:32669547; TAS PMID:7545944; 2 more
- RPL23 (ribosomal protein L23): part of, HDA PMID:12962325; IPI PMID:25901680; IDA PMID:32669547; IBA; 1 more
- RPL26 (ribosomal protein L26): part of, HDA PMID:12962325; IDA PMID:32669547; TAS PMID:8479925; IBA
- RPL7A (ribosomal protein L7a): part of, HDA PMID:12962325; IPI PMID:25901680; IDA PMID:32669547; TAS PMID:8360149; 2 more
- RPL13A (ribosomal protein L13a): part of, HDA PMID:12962325; IPI PMID:25901680; IDA PMID:32669547; IBA; 1 more
- RPL36A (ribosomal protein L36a): part of, HDA PMID:12962325; IDA PMID:25957688; IDA PMID:32669547; IBA
- RPL8 (ribosomal protein L8): part of, HDA PMID:12962325; IPI PMID:25901680; IDA PMID:25957688; IDA PMID:32669547; 3 more
- UBA52 (ubiquitin A-52 residue ribosomal protein fusion product 1): part of, HDA PMID:12962325; IPI PMID:25901680; IDA PMID:32669547; IEA
- RPL12 (ribosomal protein L12): part of, HDA PMID:12962325; IPI PMID:25901680; IBA; IEA
- RPL30 (ribosomal protein L30): part of, HDA PMID:12962325; TAS PMID:1577483; IPI PMID:25901680; IDA PMID:25957688; 3 more
- RPL21 (ribosomal protein L21): part of, HDA PMID:12962325; IPI PMID:25901680; IDA PMID:32669547; TAS PMID:7772601; 1 more

Genes annotated directly: part of, IBA (6):
- RPL37AP8 (ribosomal protein L37a pseudogene 8)
- RPL36AL (ribosomal protein L36a like)
- RPLP0P6 (ribosomal protein lateral stalk subunit P0 pseudogene 6)
- RPL26L1 (ribosomal protein L26 like 1)
- RPL39P5 (ribosomal protein L39 pseudogene 5)
- RPL7L1 (ribosomal protein L7 like 1)
